ZNF675 (zinc finger protein 675)
Homo sapiens, ChEA3 tissue library, muscle

Content: genes co-expressed with the factor in samples of this tissue

Co-expressed genes (300):
ZNF430, UGT1A1, LRRC74B, LINC02898, CFAP221, NPFFR1, ZNF347, ZNF382, PPP5D1P, ZBTB8B, HTRA4, MRPS17P1, NANOG, RP5-1000K24.2, ZNF200, LY9, DISP2, TSPAN10, SEC14L6, KIR3DX1, HSD17B2, WHAMMP3, LCN15, HELB, FAM227A,
C2orf81, ZNF713, RP5-1063M23.3, SHC4, ZNF891, ZNF429, ZNF101, ZNF493, SFXN2, CYP4F8, NWD1, SLFN12L, SYCP1, SPATA6L, CLEC2D, SLC28A2, LRRC57, CFAP97D1, PDE12, CCDC30, ZNF562, SCART1, EPPIN, ZNF506, RP11-586D19.1,
CDKL5, CRYBB2P1, LCLAT1, ZNF765, SACK1F, EYS, ZNF665, ZNF549, KLRK1, C12orf76, RP11-526A4.1, CTCFL, ZKSCAN3, RP11-47I22.4, ADH4, SPP2, ZNF26, DDX25, FAM221A, ZNF225, ZNF480, NME7, C2orf92, TCAF2, HTN3,
MEIOC, MMS22L, MCF2L2, AP002962.1, NIBAN3, PLPP2, RP11-749H20.3, SSTR2, AP005901.1, NEK5, RP11-307A17.2, ZDHHC15, PAAF1, OLA1P3, CA5A, OR7E94P, ADGRF1, ZNF519, AC073065.3, NOPCHAP1, ARHGAP15, CLN5, ITK, ZNF426, ZNF37A,
GALR1, TSLIG3C, ALG11, GYG2P1, XRCC2, KCNV1, KIF6, CEP43, HINFP, PUS7L, C4BPB, GSTO2, ZNF431, RP11-402K9.1, EFHC1, SLC27A5, SCLY, ZNF8, TMPRSS11BNL, SHPRH, ZNF670-ZNF695, HYKK, KLRD1, TEX9, RP11-153I24.5,
CFAP69, SPN, ZNF826P, MTRFR, NLRP12, INTU, RP11-111M22.2, ZNF490, DNAH7, MTO1, GLB1L3, AC073333.1, RBM28, PCDHA4, BCAS4, RPAP2, TPH2, KYNU, ZNF674, POU5F2, METTL8, RP11-124L9.2, SLC35E3, ATXN3, GTF2IP7,
ZNF829, MORN3, MAGI2, GLIPR1L2, FRRS1L, CCDC122, ZC3H11D, CCR4, POC1B, KRABD5, ZNF470, DDHD1, SLC6A20, SPIRE2, HAMP, ZNF557, ANKS4B, SLC4A8, NAPG, KCNG4, PDE6A, CA5B, ACBD7, ALPK1, ODF2L,
TTC6, ZNF37BP, NOX5, SFT2D2, CRX, RP11-153M7.3, KIAA2012, ZNF793, TYW5, PGBD2, SIGLEC10, STRC, ZSCAN30, CTD-2554C21.2, CCDC125, RAD51D, CCDC148, CATSPER2, CTC-281F24.3, RILPL2, RP11-484L7.2, ZNF483, GPALPP1, ADAM32, RP11-646I6.3,
CCDC144A, CCDC144CP, FRK, ZNF440, PLEKHD1, MOGAT3, VWA5B1, FAM228B, ERVW-1, AL023806.1, CNGB1, USP8, DNTTIP2, USP49, FSIP2, KCNMB1, SANBR, HERC2P8, SRD5A1, PDP2, CD226, HERC2P5, XKR9, KIAA1328, ZNF471,
OR7D2, UNC80, NPAP1, FBXO15, HLA-DQA1, SCIN, EFCAB6, IGFL4, CYB5R4, MCM9, ATP9B, ZNF726, MACROD2, KCNJ15, ACSM2A, AC156455.2, ANKRD36BP2, B4GALNT2, ZNF780A, AC008072.1, EFCAB5, CCDC144BP, HLA-L, ZNF527, RP11-455G16.1,
DRAXIN, SLC14A2, RP11-169L17.3, BORCS8, ABHD12B, CYP3A5, MGAT4C, CYB5R5, CYP27C1, WDPCP, TSEN2, ACKR2, RP11-536C10.3, ZNF766, INO80C, SPC25, CDC20B, NEDD4, STK33, ZNF571, CAPS, FAM241A, ASB3, DELEC1, CYP1A2,
TMEM192, FCRL5, POTEI, XKR4, DNAAF1, SULT1C5P, ZNF626, IKZF3, ZNF716, RP11-10O17.1, HTN1, EFCAB3, TMC2, PPIP5K2, ZNF714, ZNF445, NXNL2, CCDC169, ZNF660, CCDC171, RP11-286N22.8, PRDM7, GSG1, TOGARAM2, POU2AF1
